GO term: DNA nuclease activity
Species: Sus scrofa
Database: Gene Ontology annotations
Description: Catalysis of the cleavage of ester linkages within deoxyribonucleic acid.
Identifier: GO:0004536
Synonyms: deoxyribonuclease activity
Parent terms: is a nuclease activity; is a catalytic activity, acting on DNA
Child terms with annotated genes: DNA endonuclease activity (66); DNA exonuclease activity (47)
Aspect: molecular function
Evidence codes: IBA biological aspect of ancestor; IEA electronic annotation

Genes annotated directly (1):
- DFFB (DNA fragmentation factor subunit beta): enables, IBA; IEA

Genes annotated directly: enables, IEA (5):
- DNASE1 (deoxyribonuclease 1)
- DNASE1L3 (deoxyribonuclease 1L3)
- DNASE1L2 (deoxyribonuclease 1 like 2)
- DNASE1L1 (deoxyribonuclease 1 like 1)
- NME1 (NME/NM23 nucleoside diphosphate kinase 1)

Further genes annotated to more specific terms (89):
- ALKBH1 (alkB homolog 1, histone H2A dioxygenase)
- MGME1 (mitochondrial genome maintenance exonuclease 1)
- A0A5G2QVR3
- NTHL1 (nth like DNA glycosylase 1)
- ASTE1 (asteroid homolog 1)
- MLH1 (mutL homolog 1)
- SLX1A (structure-specific endonuclease subunit SLX1A)
- POLB (DNA polymerase beta)
- EXOG (exo/endonuclease G)
- A0A8W4F6J9
- XRCC6 (X-ray repair cross complementing 6)
- A0A8W4FNM0
- ERCC4 (ERCC excision repair 4, endonuclease catalytic subunit)
- A0A8W4FN76
- N4BP2 (NEDD4 binding protein 2)
- A0A8W4FG25
- ENDOG (endonuclease G)
- EME1 (essential meiotic structure-specific endonuclease 1)
- SND1 (staphylococcal nuclease and tudor domain containing 1)
- ERCC1 (ERCC excision repair 1, endonuclease non-catalytic subunit)
- NEIL1 (nei like DNA glycosylase 1)
- EXD2 (exonuclease 3'-5' domain containing 2)
- A0A8W4FH15
- PMS2 (PMS1 homolog 2, mismatch repair system component)
- BIVM (basic, immunoglobulin-like variable motif containing)
- UCHL3 (ubiquitin C-terminal hydrolase L3)
- RAD50 (RAD50 double strand break repair protein)
- XRCC5 (X-ray repair cross complementing 5)
- DICER1 (dicer 1, ribonuclease III)
- XRCC1 (X-ray repair cross complementing 1)
- GEN1 (GEN1 Holliday junction 5' flap endonuclease)
- APEX2 (apurinic/apyrimidinic endodeoxyribonuclease 2)
- REXO2 (RNA exonuclease 2)
- DCLRE1A (DNA cross-link repair 1A)
- NME8 (NME/NM23 family member 8)
- ERCC5 (ERCC excision repair 5, endonuclease)
- A0A5G2QRS4
- EXO1 (exonuclease 1)
- A0A5G2R5Q3
- RAD9A (RAD9 checkpoint clamp component A)
- ANKLE1 (ankyrin repeat and LEM domain containing 1)
- A0A8W4FG58
- AEN (apoptosis enhancing nuclease)
- EME2 (essential meiotic structure-specific endonuclease subunit 2)
- A0A8W4FDG2
- MUS81 (MUS81 structure-specific endonuclease subunit)
- PLD3 (phospholipase D family member 3)
- NME5 (NME/NM23 family member 5)
- NEIL3 (nei like DNA glycosylase 3)
- ZRANB3 (zinc finger RANBP2-type containing 3)
- DCLRE1B (DNA cross-link repair 1B)
- A0A5G2R788
- DCLRE1C (DNA cross-link repair 1C)
- ENDOV (endonuclease V)
- TATDN1 (TatD DNase domain containing 1)
- A0A8W4FBK5
- A0A5G2QYA5
- PLD4 (phospholipase D family member 4)
- A0A5G2RD02
- FEN1 (flap structure-specific endonuclease 1)
- A0A8W4FPC2
- RAD51C (RAD51 paralog C)
- POLD1 (DNA polymerase delta 1, catalytic subunit)
- PMS1 (PMS1 homolog 1, mismatch repair system component)
- DNASE2B (deoxyribonuclease 2 beta)
- POLE (DNA polymerase epsilon, catalytic subunit)
- A0A8W4FAP3
- A0A8W4FLX7
- RBBP8 (RB binding protein 8, endonuclease)
- APEX1 (apurinic/apyrimidinic endodeoxyribonuclease 1)
- DNA2 (DNA replication helicase/nuclease 2)
- EXO5 (exonuclease 5)
- TREX1 (three prime repair exonuclease 1)
- NEIL2 (nei like DNA glycosylase 2)
- ISG20 (interferon stimulated exonuclease gene 20)
- DNASE2 (deoxyribonuclease 2, lysosomal)
- XRCC3 (X-ray repair cross complementing 3)
- MRE11 (MRE11 homolog, double strand break repair nuclease)
- POLG (DNA polymerase gamma, catalytic subunit)
- RAG1 (recombination activating 1)
- NME7 (NME/NM23 family member 7)
- HMGA2 (high mobility group AT-hook 2)
- A0A8W4FHZ5
- MEIOB (meiosis specific with OB-fold)
- A0A5G2QJ65
- APLF (aprataxin and PNKP like factor)
- RPS3 (ribosomal protein S3)
- A0A8W4F6M0
- A0A8W4FP87
